Organism: Mus musculus
Source: Mouse Genome Informatics, Mammalian Phenotype annotations of single-gene genotypes

Genes whose perturbation gives this phenotype (2):
- Dmd (dystrophin, muscular dystrophy): Dmd<mdx>/Dmd<mdx> PMID:26566673
- Fgf21 (fibroblast growth factor 21): Fgf21<tm1Emf>/Fgf21<tm1Emf> PMID:22302939

Phenotype: increased creatine kinase activity
increased ability of to catalyze the reaction: ATP + creatine = N-phosphocreatine + ADP + 2 H(+).
Identifier: MP:0020309
Synonyms: increased adenosine triphosphate-creatine transphosphorylase activity; increased ATP:creatine N-phosphotransferase activity; increased ATP:creatine phosphotransferase activity; increased BB-CK activity; increased CK activity; increased CK-BB actvity
Parent terms: is a abnormal creatine kinase activity
